Organism: Rattus norvegicus
Source: Rat Genome Database disease ontology annotations
Evidence codes: ISO sequence orthology

Genes annotated directly (1):
- Pde8b (phosphodiesterase 8B): ISO from OMIM; ISO from ClinVar PMID:24033266

Disease: Striatal Degeneration, Autosomal Dominant 1
Identifier: DOID:9002743
Synonyms: ADSD1; autosomal dominant striatal neurodegeneration type 1
Parent terms: is a Striatal Degeneration, Autosomal Dominant
